Organism: Schizosaccharomyces pombe
Source: PomBase single-locus phenotype annotations

Genes whose perturbation gives this phenotype (37):
- aat1 (amino acid permease): aat1delta (deletion, microscopy) PMID:15797925
- act1 (actin): cps8-188 (amino_acid_mutation, Not assayed or wild type, microscopy) PMID:8774852
- ani1 (FKBP-type peptidyl-prolyl cis-trans isomerase): ani1delta (deletion, microscopy) PMID:15797925
- big1 (family protein BIG1): big1delta (deletion, microscopy) PMID:15797925
- cop1 (coatomer alpha subunit protein): cop1delta (deletion, microscopy) PMID:15797925
- cps3 (zinc finger protein Cps3): cps3delta (deletion, microscopy) PMID:15797925
- gbs1 (glucosidase II beta subunit Gbs1): gbs1delta (deletion, microscopy) PMID:15797925
- hhp2 (serine/threonine protein kinase (CK1 family) Hhp2): hhp2delta (deletion, microscopy) PMID:15797925
- isp3 (protein isp3): isp3delta (deletion, microscopy) PMID:15797925
- kgd1 (alpha-ketoglutarate dehydrogenase): kgd1delta (deletion, microscopy) PMID:15797925
- klp8 (kinesin-like protein Klp8): klp8delta (deletion, microscopy) PMID:31276301
- knk1 (AAA family ATPase): knk1delta (deletion, microscopy) PMID:25422470
- meu17 (glucan-alpha-1,4-glucosidase): meu17delta (deletion, microscopy) PMID:15797925
- mmb1 (mitochondrial microtubule binder Mmb1): mmb1delta (deletion, microscopy) PMID:15797925
- mob1 (Sid2-Mob1 kinase complex regulatory subunit Mob1): mob1-1 (amino_acid_mutation, Overexpression, microscopy) PMID:10837231
- mra1 (18S rRNA pseudouridine methyltransferase Mra1): mra1delta (deletion, microscopy) PMID:15797925
- mug70 (protein mug70): mug70delta (deletion, microscopy) PMID:15797925
- mug97 (protein mug97): mug97delta (deletion, microscopy) PMID:15797925
- nop58 (U3 snoRNP protein Nop58): nop58delta (deletion, microscopy) PMID:15797925
- nup45 (FG-nucleoporin Nup45): nup45delta (deletion, microscopy) PMID:15797925
- osh2 (sterol transfer protein Osh2): osh2delta (deletion, microscopy) PMID:15797925
- pca1 (metacaspase Pca1): pca1delta (deletion, microscopy) PMID:15797925
- pcr1 (DNA-binding transcription factor Pcr1): pcr1delta (deletion, microscopy) PMID:15797925
- pcs60 (acetyl-CoA ligase): pcs60delta (deletion, microscopy) PMID:15797925
- pfd5 (prefoldin subunit 5): pfd5delta (deletion, microscopy) PMID:11683500
- plt1 (phosphate transporter): plt1delta (deletion, microscopy) PMID:15797925
- prp17 (Prp19 complex WD repeat protein Prp17): prp17delta (deletion, microscopy) PMID:15797925
- sce3 (translation initiation factor): sce3delta (deletion, microscopy) PMID:9254700
- slt1 (protein slt1): slt1delta (deletion, microscopy) PMID:15797925
- SPOM_SPAC10F6.14C (ABC1 kinase family protein): SPAC10F6.14cdelta (deletion, microscopy) PMID:15797925
- SPOM_SPBC16E9.02C (CUE domain protein): SPBC16E9.02cdelta (deletion, microscopy) PMID:15797925
- SPOM_SPBC543.02C (TPR domain protein, DNAJC7 family): SPBC543.02cdelta (deletion, microscopy) PMID:15797925
- SPOM_SPBC887.17 (transmembrane transporter): SPBC887.17delta (deletion, microscopy) PMID:15797925
- SPOM_SPBP4H10.07 (ubiquitin-protein ligase E3): SPBP4H10.07delta (deletion, microscopy) PMID:15797925
- tea1 (cell end marker Tea1): tea1delta-200 (partial_amino_acid_deletion, Not assayed or wild type, microscopy) PMID:12034771
- ucp3 (GTPase-activating protein Ucp3): ucp3delta (deletion, microscopy) PMID:15797925
- vps52 (GARP complex subunit Vps52): vps52delta (deletion, microscopy) PMID:15797925

Phenotype: normal microtubule cytoskeleton morphology during vegetative growth
A physical cellular phenotype observed in the vegetative growth phase of the life cycle in which the size, shape, or structure of the microtubule cytoskeleton is normal (i.e. indistinguishable from wild type).
Identifier: FYPO:0003702
Parent terms: is a normal subcellular component during vegetative growth
